Organism: Homo sapiens
Source: ChEA3 tissue library, breast
Content: genes co-expressed with the factor in samples of this tissue

Co-expressed genes (299):
R3HDM2P2, VWC2L, MTCO1P31, TAAR8, TRGC1, OR52K2, OR10J3, NPM1P17, CYP26A1, FAM27E3, OR7A3P, RP11-735A19.2, CFAP65, KRTAP4-1, OR2AM1P, TTC9B, OR10J8P, NPM1P10, TPM3P3, OR2F1, NKX2-3, NAB2, OR11H4, CCDC70, MAP2K4P1,
CAMKV, SYT2, RP11-632K21.3, OR2D2, RP11-548K12.13, RP11-30P21.2, OR4D1, RPS23P1, OR52Z1, OR1L6, RP11-368M16.10, KCNJ18, DNAJC19P9, NDUFS8, KDM4E, CACNA1I, CTD-2533K21.3, RNF157, USF2, CCDC60, OR7G3, OR8T1P, RCVRN, MT1JP, OR4C2P,
RTL1, OR10AB1P, OR3A1, CIMIP7, ABHD17AP4, RPS15AP7, OR4C50P, RP11-125H8.1, MYLKP1, CTNND2, KRTAP4-9, FSHB, OR7E148P, RP11-611O2.2, OR4S2, ENO4, MTND6P1, AC008173.1, RP11-703P11.1, AAAS, OR5D3, GPR6, IGLV8OR8-1, PIGPP2, MIPEPP2,
OR7G15P, RP11-432M8.1, GAPDHP34, RP11-468N14.6, RP11-147B8.1, OR10J1, RP1-127L4.10, RP11-548K12.12, UBQLN3, RPA2P2, PRSS58, OR13C7, OR51D1, AMELY, MIX23P2, OR52H2P, FDPSP6, OR9M1P, OR2AT2P, ATG3P1, MTCO2P6, C11orf42, HROB, OR2M7, SIGLEC7,
SLCO3A1, RP11-308N19.5, OR4D2, LHX5, OR2S2, KCTD8, RP11-235D19.4, PTTG2, C16orf90, CTD-2620I22.2, ABCF2P1, CTD-2290P7.1, HSPD1P14, RP11-40H19.1, OR10J2P, C1QL4, RP11-558F24.2, OR11H7, SOX30, COX6CP2, NRXN1, TRGV9, RP11-494M8.1, OR2T34, RP11-6L6.2,
AP004289.2, TSKS, DUSP26, HK2P1, KCNG2, GPR45, RBM17P3, RBM22P12, AC006026.9, BTF3P11, RP11-747I9.1, BMS1P21, RP11-456N14.6, NYAP1, OR4D7P, HMX3, OR1J1, GRIK4, FAM186B, OR7C2, RP11-560I19.2, ARMC12, RP11-384B12.2, RP11-265B8.5, TARDBPP2,
RP1-142F18.2, KCNMB2, RPL7P34, SLC16A6P1, AC092573.2, DUX4L4, RP11-134E15.2, BRD7P2, OR1E3, OR52N4, CACYBPP1, GJA8, BHLHE22, ARMH4, CTD-2613O8.1, C22orf31, EEF1A1P32, ADRA1A, CNGA2, SLC10A4, RP11-452K12.6, CCL15, AC108938.5, SST, OR52E8,
CTD-2270N23.1, GGT7, ALG1L1P, DLG4, FOXB2, RP11-178D12.2, IFITM5, RP3-348I23.3, SIGLEC17P, LRFN1, DMRTC1, MRPS11P1, KLHL10, PGAM1P5, TM6SF2, HNRNPCP3, NCOR1P1, RABEPKP1, GTF3AP1, AP1B1P1, RP11-69L16.5, PABPC1L2A, SNAP23P1, TAF12, ZNF736P9Y,
EEF1A1P33, TRGJP, RPSAP44, PITPNM2, ASIC5, OR52K3P, OTOF, CH507-210P18.3, RP11-306K13.1, PGAM2, RP11-358N4.3, SPRR2B, NDFIP1P1, FEV, RXFP3, VEZF1P1, PCDHA8, CTD-2054N24.1, OR2T6, RP11-115A15.2, GTF2IP6, IFI27, OR52U1P, SPATC1, RP11-173G21.1,
TRPM3, OR1E1, HNRNPCP7, SAPCD2P4, CH17-53B9.2, AC115115.4, KLHL32, OR10Q2P, OR52E5, FEZF1, SSU72L6, SIRPAP1, ING1, KLF7P1, ULBP3, VSX2, AC005559.3, LSM7, CYP2J2, AC009474.2, KCNQ4, ACOD1, RP11-341A11.3, SOX14, TRAV13-2,
SAP18P2, OR8C1P, OR4C6, GSTM3, RHOH, RP11-730A19.5, SALL4P1, PRKACG, GRIN2A, CRYBA1, SERTM1, CT45A10, GALNT8, RP11-21I4.2, RBM10, ISL2, RP11-554D14.2, PRAMEF12, CD2BP2, OR2AT1P, SUMO2P3, DCAF12L2, RP11-973N13.2, TGFB1, RP11-249L12.1,
GRIN2D, MTCO1P6, SPINK4, IGHV1OR15-9, CNGB3, LEKR1, NAP1L5, PPP1R2B, RP13-130D24.1, SPRR2F, CLPTM1LP1, AKR1B1P7, FMO6P, AC012497.2, BRWD1P2, NDUFA12, OTX1, AKAP3, PRSS29P, RNASE9, RP11-241F15.5, RPL7AP6, RP11-66N5.2, TCP11X3P

Transcription factor: ASCL1 (achaete-scute family bHLH transcription factor 1)
